Mustela putorius furo: curated Gene Ontology annotations (part 2 of 2)
Source: UniProt-GOA
Evidence codes: EXP inferred from experiment; IDA direct assay; IPI physical interaction; ISS sequence or structural similarity

regulation of stem cell proliferation (biological process, GO:0072091)
- HMGB2: involved in, ISS

regulation of synaptic plasticity (biological process, GO:0048167)
- GHSR: involved in, ISS

regulation of thalamus size (biological process, GO:0090067)
- SLC6A4 (Transporter): involved in, ISS

regulation of transforming growth factor beta2 production (biological process, GO:0032909)
- G9KT41: involved in, ISS
- TGFB2: involved in, ISS

response to activity (biological process, GO:0014823)
- IL6: involved in, ISS

response to cholesterol (biological process, GO:0070723)
- TGFB1: involved in, ISS
- G9KT38: involved in, ISS

response to cold (biological process, GO:0009409)
- G9K4Y8 (60 kDa heat shock protein, mitochondrial): involved in, ISS
- HSPA2 (Heat shock-related 70 kDa protein 2): involved in, ISS

response to endoplasmic reticulum stress (biological process, GO:0034976)
- CFTR: involved in, ISS

response to estradiol (biological process, GO:0032355)
- TGFB1: involved in, ISS
- G9KT38: involved in, ISS

response to external biotic stimulus (biological process, GO:0043207)
- OXT (Oxytocin-neurophysin 1): involved in, ISS

response to food (biological process, GO:0032094)
- OXT: involved in, ISS

response to glucose (biological process, GO:0009749)
- G9K8I1 (Lipoprotein lipase): involved in, ISS

response to growth hormone (biological process, GO:0060416)
- AKT1 (non-specific serine/threonine protein kinase): involved in, ISS
- M1ECF1 (non-specific serine/threonine protein kinase): involved in, ISS
- G9K5D5 (Insulin-like growth factor-binding protein 5): involved in, ISS
- IGFBP5 (Insulin-like growth factor-binding protein 5): involved in, ISS

response to heat (biological process, GO:0009408)
- HSPA2: involved in, ISS

response to hypoxia (biological process, GO:0001666)
- CHRNA4: involved in, ISS
- TGFB3: involved in, ISS
- G9KT42: involved in, ISS
- CHRNB2: involved in, ISS

response to insulin (biological process, GO:0032868)
- G9K5D2 (Insulin-like growth factor-binding protein 2): involved in, ISS

response to insulin-like growth factor stimulus (biological process, GO:1990418)
- AKT1: involved in, ISS
- M1ECF1: involved in, ISS

response to lipopolysaccharide (biological process, GO:0032496)
- HMGB2: involved in, ISS

response to mechanical stimulus (biological process, GO:0009612)
- OXT: involved in, ISS

response to oxidative stress (biological process, GO:0006979)
- CHRNA4: involved in, ISS

response to progesterone (biological process, GO:0032570)
- G9KT41: involved in, ISS
- TGFB2: involved in, ISS
- TGFB1: involved in, ISS
- G9KT38: involved in, ISS
- TGFB3: involved in, ISS
- G9KT42: involved in, ISS

response to wounding (biological process, GO:0009611)
- G9KT41: involved in, ISS
- TGFB2: involved in, ISS
- TGFB1: involved in, ISS
- G9KT38: involved in, ISS

salivary gland morphogenesis (biological process, GO:0007435)
- G9KT41: involved in, ISS
- TGFB2: involved in, ISS
- TGFB1: involved in, ISS
- G9KT38: involved in, ISS
- TGFB3: involved in, ISS
- G9KT42: involved in, ISS

sarcomere organization (biological process, GO:0045214)
- ACTN1 (Alpha-actinin-1 isoform X1): involved in, ISS (occurs in skeletal muscle myoblast)

semaphorin-plexin signaling pathway (biological process, GO:0071526)
- MET: involved in, ISS

signal transduction (biological process, GO:0007165)
- G9KT41: involved in, ISS
- TGFB2: involved in, ISS
- CHRNA4: involved in, ISS
- CHRNB2: involved in, ISS

signaling (biological process, GO:0023052)
- G9KT41: involved in, ISS
- TGFB2: involved in, ISS

skeletal muscle fiber development (biological process, GO:0048741)
- ACTN1: involved in, ISS (occurs in skeletal muscle myoblast)
- CAV2: involved in, ISS

skeletal muscle satellite cell migration (biological process, GO:1902766)
- RHOA (Transforming protein RhoA): involved in, ISS
- RHOC (Ras homolog family member C): involved in, ISS

sperm capacitation (biological process, GO:0048240)
- CFTR: involved in, ISS

spermatogenesis (biological process, GO:0007283)
- ASZ1: involved in, ISS

synaptic transmission, cholinergic (biological process, GO:0007271)
- CHRNA4: involved in, ISS

thiamine metabolic process (biological process, GO:0006772)
- ACP3: involved in, ISS

transepithelial water transport (biological process, GO:0035377)
- CFTR: involved in, ISS

transforming growth factor beta receptor signaling pathway (biological process, GO:0007179)
- G9KT41: involved in, ISS
- TGFB2: involved in, ISS
- TGFB1: involved in, ISS
- G9KT38: involved in, ISS
- TGFB3: involved in, ISS
- G9KT42: involved in, ISS

transposable element silencing (biological process, GO:0010526)
- ASZ1: involved in, ISS

vascular endothelial growth factor production (biological process, GO:0010573)
- IL6: involved in, ISS
- IL1B: involved in, ISS

vesicle fusion (biological process, GO:0006906)
- CAV2: involved in, ISS PMID:12743374

visual learning (biological process, GO:0008542)
- CHRNB2: involved in, ISS

wound healing, spreading of cells (biological process, GO:0044319)
- RHOA: involved in, ISS
- RHOC: involved in, ISS

xanthophyll catabolic process (biological process, GO:0016124)
- BCO2: involved in, IDA PMID:21081106

zeaxanthin catabolic process (biological process, GO:1901826)
- BCO2: involved in, IDA PMID:21081106

5'-nucleotidase activity (molecular function, GO:0008253)
- ACP3: enables, ISS

9,10 (9', 10')-carotenoid-cleaving dioxygenase activity (molecular function, GO:0010437)
- BCO2: enables, IDA PMID:21081106; enables, IDA PMID:16672231

A-type (transient outward) potassium channel activity (molecular function, GO:0005250)
- KCND2: enables, ISS

ATP hydrolysis activity (molecular function, GO:0016887)
- CFTR: enables, ISS

D1 dopamine receptor binding (molecular function, GO:0031748)
- CAV2: enables, ISS PMID:15569306

DNA binding (molecular function, GO:0003677)
- HMGB2: enables, ISS

DNA binding, bending (molecular function, GO:0008301)
- HMGB3: enables, ISS
- G9K4I0: enables, ISS
- LOC123387231: enables, ISS
- HMGB2: enables, ISS

DNA-binding transcription factor binding (molecular function, GO:0140297)
- M1ENY2 (Eukaryotic translation initiation factor 4E): enables, ISS

GTPase activity (molecular function, GO:0003924)
- DNM1L: enables, ISS

N-acylneuraminate cytidylyltransferase activity (molecular function, GO:0008781)
- CMAS (N-acylneuraminate cytidylyltransferase): enables, ISS
- M1EGP9 (N-acylneuraminate cytidylyltransferase): enables, ISS

RNA polymerase II cis-regulatory region sequence-specific DNA binding (molecular function, GO:0000978)
- G9KDZ3 (Nuclear respiratory factor 1 NLS/DNA-binding dimerisation domain-containing protein): enables, ISS

acetylcholine binding (molecular function, GO:0042166)
- CHRNB2: enables, ISS

acetylcholine receptor activity (molecular function, GO:0015464)
- CHRNA4: enables, ISS
- CHRNB2: enables, ISS

acetylcholine-gated monoatomic cation-selective channel activity (molecular function, GO:0022848)
- CHRNA4: enables, ISS
- CHRNB2: enables, ISS

acid phosphatase activity (molecular function, GO:0003993)
- ACP3: enables, ISS

adrenergic receptor activity (molecular function, GO:0004935)
- DRD4: enables, ISS

alpha-actinin binding (molecular function, GO:0051393)
- ACTN1: enables, ISS

amyloid-beta binding (molecular function, GO:0001540)
- G9KT41: enables, ISS
- TGFB2: enables, ISS

beta,beta-carotene-9',10'-cleaving oxygenase activity (molecular function, GO:0102076)
- BCO2: enables, IDA PMID:16672231

bicarbonate transmembrane transporter activity (molecular function, GO:0015106)
- CFTR: enables, ISS

calcium ion binding (molecular function, GO:0005509)
- G9KIA0: enables, ISS

calmodulin binding (molecular function, GO:0005516)
- G9KIA0: enables, ISS

chloride channel activity (molecular function, GO:0005254)
- CFTR: enables, ISS

chloride channel inhibitor activity (molecular function, GO:0019869)
- CFTR: enables, ISS

chloride transmembrane transporter activity (molecular function, GO:0015108)
- CFTR: enables, ISS

cis-regulatory region sequence-specific DNA binding (molecular function, GO:0000987)
- HMGB2: enables, ISS

copper ion binding (molecular function, GO:0005507)
- PRNP (Major prion protein): enables, ISS

coreceptor activity (molecular function, GO:0015026)
- GHSR: enables, ISS

delayed rectifier potassium channel activity (molecular function, GO:0005251)
- KCNA5: enables, ISS

dopamine binding (molecular function, GO:0035240)
- DRD4: enables, ISS

dopamine neurotransmitter receptor activity, coupled via Gi/Go (molecular function, GO:0001591)
- DRD4: enables, ISS

double-stranded DNA binding (molecular function, GO:0003690)
- HMGB2: enables, ISS

enzyme binding (molecular function, GO:0019899)
- M1ENY2: enables, ISS
- G9KIA0: enables, ISS

eukaryotic initiation factor 4E binding (molecular function, GO:0008190)
- M1EMI8 (Eukaryotic translation initiation factor 4E binding protein 1): enables, ISS
- ANGEL1 (RNA 2',3'-cyclic phosphatase ANGEL1): enables, ISS
- EIF4EBP1 (Eukaryotic translation initiation factor 4E-binding protein 1): enables, ISS

eukaryotic initiation factor 4G binding (molecular function, GO:0031370)
- M1ENY2: enables, ISS

four-way junction DNA binding (molecular function, GO:0000400)
- HMGB3: enables, ISS
- G9K4I0: enables, ISS
- LOC123387231: enables, ISS
- HMGB2: enables, ISS

glyceraldehyde-3-phosphate dehydrogenase (NAD+) (phosphorylating) activity (molecular function, GO:0004365)
- GAPDH: enables, ISS

identical protein binding (molecular function, GO:0042802)
- TGFB3: enables, ISS
- G9KT42: enables, ISS

insulin-like growth factor binding (molecular function, GO:0005520)
- IGF1R (Tyrosine-protein kinase receptor): enables, ISS

integrin binding (molecular function, GO:0005178)
- IL1B: enables, ISS

intracellularly ATP-gated chloride channel activity (molecular function, GO:0005260)
- CFTR: enables, ISS

lipoprotein lipase activity (molecular function, GO:0004465)
- G9K8I1: enables, ISS

lysophosphatidic acid phosphatase activity (molecular function, GO:0052642)
- ACP3: enables, ISS

microtubule binding (molecular function, GO:0008017)
- GAPDH: enables, ISS

non-sequence-specific DNA binding, bending (molecular function, GO:0044378)
- HMGB2: enables, ISS

outward rectifier potassium channel activity (molecular function, GO:0015271)
- KCNK2: enables, ISS

oxysterol binding (molecular function, GO:0008142)
- CAV1: enables, ISS

peptidyl-cysteine S-nitrosylase activity (molecular function, GO:0035605)
- GAPDH: enables, ISS

peptidyl-prolyl cis-trans isomerase activity (molecular function, GO:0003755)
- PPIB: enables, ISS

phosphatase activity (molecular function, GO:0016791)
- ACP3: enables, ISS

phosphatidylinositol-4,5-bisphosphate phospholipase C activity (molecular function, GO:0004435)
- PLCB2 (1-phosphatidylinositol 4,5-bisphosphate phosphodiesterase): enables, ISS

potassium channel regulator activity (molecular function, GO:0015459)
- Kcnip2: enables, ISS

potassium ion leak channel activity (molecular function, GO:0022841)
- KCNK2: enables, ISS

protein binding (molecular function, GO:0005515)
- TGFB1: enables, ISS
- PPIB: enables, ISS
- Q6U1J6 (Supervillin): enables, IPI with UniProtKB:Q9GK38 PMID:15383618
- M1ELC2: enables, ISS
- G9KT38: enables, ISS
- CNN1 (Calponin-1): enables, IPI with UniProtKB:Q6U1J6 PMID:15383618

protein domain specific binding (molecular function, GO:0019904)
- ANGEL1: enables, ISS

protein homodimerization activity (molecular function, GO:0042803)
- G9KT41: enables, ISS
- TGFB2: enables, ISS
- APOA1: enables, ISS
- G9KDZ3: enables, ISS
- ACTN1: enables, ISS
- DNM1L: enables, ISS

protein phosphatase 2B binding (molecular function, GO:0030346)
- G9KIA0: enables, ISS

signaling receptor binding (molecular function, GO:0005102)
- G9KT41: enables, ISS
- TGFB2: enables, ISS

single-stranded DNA binding (molecular function, GO:0003697)
- HMGB2: enables, ISS

supercoiled DNA binding (molecular function, GO:0097100)
- HMGB2: enables, ISS

thiamine phosphate phosphatase activity (molecular function, GO:0042131)
- ACP3: enables, ISS

transforming growth factor beta binding (molecular function, GO:0050431)
- TGFB3: enables, ISS
- G9KT42: enables, ISS

transforming growth factor beta receptor binding (molecular function, GO:0005160)
- G9KT41: enables, ISS
- TGFB2: enables, ISS

type I transforming growth factor beta receptor binding (molecular function, GO:0034713)
- TGFB1: enables, ISS
- G9KT38: enables, ISS
- TGFB3: enables, ISS
- G9KT42: enables, ISS

type II transforming growth factor beta receptor binding (molecular function, GO:0005114)
- G9KT41: enables, ISS
- TGFB2: enables, ISS
- TGFB1: enables, ISS
- G9KT38: enables, ISS
- TGFB3: enables, ISS
- G9KT42: enables, ISS

type III transforming growth factor beta receptor binding (molecular function, GO:0034714)
- G9KT41: enables, ISS
- TGFB2: enables, ISS
- TGFB1: enables, ISS
- G9KT38: enables, ISS
- TGFB3: enables, ISS
- G9KT42: enables, ISS

vinculin binding (molecular function, GO:0017166)
- ACTN1: enables, ISS

voltage-gated potassium channel activity (molecular function, GO:0005249)
- KCNA4: enables, IDA PMID:7943383; enables, ISS
- KCND2: enables, ISS

zinc ion binding (molecular function, GO:0008270)
- TES: enables, ISS

FAR/SIP/STRIPAK complex (cellular component, GO:0090443)
- CTTNBP2 (Cortactin-binding protein 2): part of, ISS

GAIT complex (cellular component, GO:0097452)
- GAPDH: part of, ISS

Golgi apparatus (cellular component, GO:0005794)
- PRNP: located in, ISS

Golgi membrane (cellular component, GO:0000139)
- DRD2: located in, ISS

T-tubule (cellular component, GO:0030315)
- KCND2: located in, ISS

acetylcholine-gated channel complex (cellular component, GO:0005892)
- CHRNA4: part of, ISS
- CHRNB2: part of, ISS

actin cytoskeleton (cellular component, GO:0015629)
- G9K620 (Ras GTPase-activating-like protein IQGAP1): colocalizes with, ISS (part of neuron)

anchoring junction (cellular component, GO:0070161)
- KCND2: located in, ISS

apical plasma membrane (cellular component, GO:0016324)
- CFTR: located in, ISS

axon (cellular component, GO:0030424)
- KCNA4: located in, ISS

bicellular tight junction (cellular component, GO:0005923)
- ACTN1: located in, ISS

blood microparticle (cellular component, GO:0072562)
- TGFB1: located in, ISS
- G9KT38: located in, ISS

calcineurin complex (cellular component, GO:0005955)
- G9KIA0: part of, ISS

caveola (cellular component, GO:0005901)
- CAV1: located in, ISS
- KCND2: located in, ISS
- CAV2: located in, ISS PMID:15703204

cell body (cellular component, GO:0044297)
- ACTC1: located in, ISS (part of mesenchymal stem cell)
- ACTA2: located in, ISS (part of mesenchymal stem cell)

cell leading edge (cellular component, GO:0031252)
- ACTN1: located in, ISS

cell surface (cellular component, GO:0009986)
- TGFB1: located in, ISS
- G9KT38: located in, ISS

chromatin (cellular component, GO:0000785)
- HMGB2: located in, ISS

cis-Golgi network (cellular component, GO:0005801)
- ANGEL1: located in, ISS

cytoplasm (cellular component, GO:0005737)
- M1EMG4 (Eukaryotic translation initiation factor 2 subunit 1): located in, ISS
- CAV1: located in, ISS
- TGFB1: located in, ISS
- M1ENY2: located in, ISS
- GAPDH: located in, ISS
- G9KT38: located in, ISS
- HMGB2: located in, ISS
- TES: located in, ISS
- EIF2S1 (Eukaryotic translation initiation factor 2 subunit 1): located in, ISS
- ACTC1: located in, ISS (part of mesenchymal stem cell)
- ACTA2: located in, ISS (part of mesenchymal stem cell)

cytoskeleton (cellular component, GO:0005856)
- ACTB (Actin, cytoplasmic 1): located in, ISS
- ACTG1 (ACTG protein): located in, ISS

cytosol (cellular component, GO:0005829)
- M1EMI8: located in, ISS
- BTBD3: located in, ISS
- GAPDH: located in, ISS
- DNM1L: located in, ISS
- ANGEL1: located in, ISS
- EIF4EBP1: located in, ISS

dendritic spine (cellular component, GO:0043197)
- CTTNBP2: located in, ISS
- KCND2: located in, ISS

dense body (cellular component, GO:0097433)
- ACTB: located in, ISS
- ACTN1: located in, ISS
- ACTG1: located in, ISS

early endosome (cellular component, GO:0005769)
- CFTR: located in, ISS

early endosome membrane (cellular component, GO:0031901)
- CFTR: located in, ISS

endoplasmic reticulum (cellular component, GO:0005783)
- ANGEL1: located in, ISS

endoplasmic reticulum membrane (cellular component, GO:0005789)
- M1EH18 (Calnexin): located in, ISS
- CFTR: located in, ISS

endosome (cellular component, GO:0005768)
- CAV1: located in, ISS

extracellular matrix (cellular component, GO:0031012)
- G9KT41: located in, ISS
- TGFB2: located in, ISS
- TGFB3: located in, ISS
- G9KT42: located in, ISS

extracellular region (cellular component, GO:0005576)
- G9KT41: located in, ISS
- IFNG: located in, ISS
- WNT2 (Protein Wnt-2): located in, ISS
- TGFB2: located in, ISS
- APOA1: located in, ISS
- TGFB1: located in, ISS
- ACP3: located in, ISS (part of cerebrospinal fluid; part of blood serum; part of seminal fluid)
- IL6: located in, ISS
- OXT: located in, ISS
- IL1B: located in, ISS
- G9KT38: located in, ISS
- HMGB2: located in, ISS
- G9K5D2: located in, ISS
- LOC101673394: located in, ISS

filopodium (cellular component, GO:0030175)
- ACTC1: located in, ISS (part of mesenchymal stem cell)
- ACTA2: located in, ISS (part of mesenchymal stem cell)

focal adhesion (cellular component, GO:0005925)
- ACTB: located in, ISS
- ACTN1: located in, ISS
- ACTG1: located in, ISS

inner dense plaque of desmosome (cellular component, GO:0090637)
- ACTN1: located in, ISS

lamellipodium (cellular component, GO:0030027)
- ACTN1: located in, ISS
- ACTC1: located in, ISS (part of mesenchymal stem cell)
- ACTA2: located in, ISS (part of mesenchymal stem cell)

lateral plasma membrane (cellular component, GO:0016328)
- ACTN1: located in, ISS

lysosome (cellular component, GO:0005764)
- IL1B: located in, ISS

membrane (cellular component, GO:0016020)
- KCNA4: located in, ISS
- CFTR: located in, ISS

membrane raft (cellular component, GO:0045121)
- CAV1: located in, ISS
- PRNP: colocalizes with, ISS

microtubule cytoskeleton (cellular component, GO:0015630)
- GAPDH: located in, ISS

mitochondrial inner membrane (cellular component, GO:0005743)
- MT-CYB (Cytochrome b): located in, ISS

mitochondrion (cellular component, GO:0005739)
- DNM1L: located in, ISS
- BCO2: located in, ISS

neuron projection (cellular component, GO:0043005)
- G9K620: located in, ISS

neuronal cell body membrane (cellular component, GO:0032809)
- KCND2: located in, ISS

nucleus (cellular component, GO:0005634)
- PROX1 (Prospero domain-containing protein): located in, ISS
- BTBD3: located in, ISS
- G9KDZ3: located in, ISS
- TGFB1: located in, ISS
- GAPDH: located in, ISS
- G9KT38: located in, ISS
- ANGEL1: located in, ISS
- HMGB2: located in, ISS
- CFTR: located in, ISS

outer dense plaque of desmosome (cellular component, GO:0090636)
- ACTN1: located in, ISS

perikaryon (cellular component, GO:0043204)
- KCND2: located in, ISS

perinuclear region of cytoplasm (cellular component, GO:0048471)
- M1ENY2: located in, ISS
- CAV2: located in, ISS PMID:18081315
- ANGEL1: located in, ISS

pi-body (cellular component, GO:0071546)
- ASZ1: located in, ISS

plasma membrane (cellular component, GO:0005886)
- DRD2: located in, ISS
- FCGR3A (Low affinity immunoglobulin gamma Fc region receptor III-A): located in, ISS
- CAV1: located in, ISS
- PRKCA (Protein kinase C): located in, ISS
- CHRNA4: located in, ISS
- ACP3: located in, ISS (part of growth cone; part of spinal cord; part of sensory neuron of dorsal root ganglion; part of pain receptor cell)
- KCNK2: located in, ISS
- ACTB: located in, ISS
- KCNA4: located in, EXP PMID:7943383; located in, ISS
- Kcnip2: located in, ISS
- IGF1R: located in, ISS
- KCNA5: located in, ISS
- KCND2: located in, ISS
- ACTG1: located in, ISS
- CFTR: located in, ISS
- DRD4: located in, ISS
- PRNP: located in, ISS

plasma membrane raft (cellular component, GO:0044853)
- KCND2: located in, ISS
- CAV2: located in, ISS PMID:15569306

postsynaptic membrane (cellular component, GO:0045211)
- DRD2: is active in, ISS
- KCND2: located in, ISS

potassium channel complex (cellular component, GO:0034705)
- KCNA5: part of, ISS

presynaptic membrane (cellular component, GO:0042734)
- CHRNA4: located in, ISS

protein-containing complex (cellular component, GO:0032991)
- PPIB: part of, ISS
- M1ELC2: part of, ISS

recycling endosome membrane (cellular component, GO:0055038)
- CFTR: located in, ISS

sarcolemma (cellular component, GO:0042383)
- ACTN1: located in, ISS
- KCND2: located in, ISS

smooth muscle dense body (cellular component, GO:0030486)
- ACTN1: located in, ISS

stress fiber (cellular component, GO:0001725)
- ACTN1: located in, ISS

synapse (cellular component, GO:0045202)
- KCND2: located in, ISS

synaptic membrane (cellular component, GO:0097060)
- CHRNA4: located in, ISS

terminal web (cellular component, GO:1990357)
- ACTN1: located in, ISS

vesicle (cellular component, GO:0031982)
- LOC101673394: located in, ISS

vesicle membrane (cellular component, GO:0012506)
- ACP3: located in, ISS (part of growth cone; part of spinal cord; part of sensory neuron of dorsal root ganglion; part of pain receptor cell)

voltage-gated potassium channel complex (cellular component, GO:0008076)
- KCNA4: part of, ISS
- Kcnip2: part of, ISS
- KCNA5: part of, ISS
- KCND2: part of, ISS

zonula adherens (cellular component, GO:0005915)
- ACTN1: located in, ISS
